# early-onset progressive encephalopathy with brain atrophy and spasticity

Organism: Homo sapiens
Source: Alliance of Genome Resources disease annotations
Evidence codes: IAGP association of genotype and phenotype

An autosomal recessive intellectual developmental disorder characterized by microcephaly, global developmental delay, hearing loss, truncal hypotonia, appendicular spasticity, and dystonia and/or myoclonus that has material basis in homozygous or compound heterozygous mutation in the TRAPPC12 gene on chromosome 2p25.

Associated genes (1):
- TRAPPC12 (trafficking protein particle complex subunit 12): implicated, IAGP

Identifier: DOID:0070745
Synonyms: EARLY-ONSET PROGRESSIVE ENCEPHALOPATHY-HEARING LOSS-PONS HYPOPLASIA-BRAIN ATROPHY SYNDROME; PEBAS; PROGRESSIVE CHILDHOOD ENCEPHALOPATHY; TRAPPC12-related condition
Parent terms: is a autosomal recessive intellectual developmental disorder
